# Spinal Cord Ischemia

Organism: Rattus norvegicus
Source: Rat Genome Database disease ontology annotations
Evidence codes: IEP expression pattern; IMP mutant phenotype; ISO sequence orthology

Reduced blood flow to the spinal cord which is supplied by the anterior spinal artery and the paired posterior spinal arteries. This condition may be associated with ARTERIOSCLEROSIS, trauma, emboli, diseases of the aorta, and other disorders. Prolonged ischemia may lead to INFARCTION of spinal cord tissue.

Genes annotated directly (3):
- Btg2 (BTG anti-proliferation factor 2): IEP PMID:14697320
- Mir320a (microRNA 320a): treatment, IMP PMID:26092503
- Parp1 (poly (ADP-ribose) polymerase 1): ISO from CTD PMID:15696051

Further genes annotated to more specific terms (13):
- Gapdh (glyceraldehyde-3-phosphate dehydrogenase)
- Cdk5 (cyclin-dependent kinase 5)
- Hspa5 (heat shock protein family A (Hsp70) member 5)
- Cxcl12 (C-X-C motif chemokine ligand 12)
- Proc (protein C, inactivator of coagulation factors Va and VIIIa)
- Cxcr4 (C-X-C motif chemokine receptor 4)
- Becn1 (beclin 1)
- Bdnf (brain-derived neurotrophic factor)
- Creb1 (cAMP responsive element binding protein 1)
- Tlr4 (toll-like receptor 4)
- Siah1 (siah E3 ubiquitin protein ligase 1)
- Cdk5r1 (cyclin-dependent kinase 5 regulatory subunit 1)
- Bad (BCL2-associated agonist of cell death)

Identifier: DOID:9004922
Synonyms: Experimental Spinal Cord Ischemia; Ischemic Myelopathies; Ischemic Myelopathy; Spinal Cord Ischemias
Parent terms: is a Spinal Cord Vascular Diseases
Child terms with annotated genes: Spinal Cord Reperfusion Injury (13)
